# Espl1 (extra spindle pole bodies 1, separase)

Organism: Mus musculus
Source: RegNetwork

Targets (68):
- Asf1b (anti-silencing function 1B histone chaperone)
- Aspm (abnormal spindle microtubule assembly)
- Aurka (aurora kinase A)
- Aurkb (aurora kinase B)
- Birc5 (baculoviral IAP repeat-containing 5)
- Bub1b (BUB1B, mitotic checkpoint serine/threonine kinase)
- Ccna2 (cyclin A2)
- Ccnb1 (cyclin B1)
- Ccnb2 (cyclin B2)
- Cdc20 (cell division cycle 20)
- Cdc25c (cell division cycle 25C)
- Cdca2 (cell division cycle associated 2)
- Cdca5 (cell division cycle associated 5)
- Cdk1 (cyclin dependent kinase 1)
- Cdt1 (chromatin licensing and DNA replication factor 1)
- Cenpe (centromere protein E)
- Cenph (centromere protein H)
- Cenpi (centromere protein I)
- Cenpn (centromere protein N)
- Cep55 (centrosomal protein 55)
- Chtf18 (CTF18, chromosome transmission fidelity factor 18)
- Ckap2 (cytoskeleton associated protein 2)
- Ckap2l (cytoskeleton associated protein 2-like)
- Dlgap5 (DLG associated protein 5)
- Esco2 (establishment of sister chromatid cohesion N-acetyltransferase 2)
- Foxm1 (forkhead box M1)
- Kif11 (kinesin family member 11)
- Kif18b (kinesin family member 18B)
- Kif22 (kinesin family member 22)
- Kif23 (kinesin family member 23)
- Kif4 (kinesin family member 4)
- Kntc1 (kinetochore associated 1)
- Lig1 (ligase I, DNA, ATP-dependent)
- Mcm2 (minichromosome maintenance complex component 2)
- Melk (maternal embryonic leucine zipper kinase)
- Ncapg (non-SMC condensin I complex, subunit G)
- Ncapg2 (non-SMC condensin II complex, subunit G2)
- Ncaph (non-SMC condensin I complex, subunit H)
- Ndc80 (NDC80 kinetochore complex component)
- Omp (olfactory marker protein)
- Parpbp (PARP1 binding protein)
- Pbk (PDZ binding kinase)
- Pimreg (PICALM interacting mitotic regulator)
- Plk1 (polo like kinase 1)
- Plk4 (polo like kinase 4)
- Pold1 (polymerase (DNA directed), delta 1, catalytic subunit)
- Pttg1 (pituitary tumor-transforming gene 1)
- Racgap1 (Rac GTPase-activating protein 1)
- Rad21 (RAD21 cohesin complex component)
- Rec8 (REC8 meiotic recombination protein)
- Sgo1 (shugoshin 1)
- Sgo2a (shugoshin 2A)
- Sh3gl1 (SH3-domain GRB2-like 1)
- Shcbp1 (Shc SH2-domain binding protein 1)
- Ska3 (spindle and kinetochore associated complex subunit 3)
- Smc1a (structural maintenance of chromosomes 1A)
- Smc1b (structural maintenance of chromosomes 1B)
- Smc3 (structural maintenance of chromosomes 3)
- Spag5 (sperm associated antigen 5)
- Spdl1 (spindle apparatus coiled-coil protein 1)
- Stag1 (STAG1 cohesin complex component)
- Stag2 (STAG2 cohesin complex component)
- Tpx2 (TPX2, microtubule-associated)
- Troap (trophinin associated protein)
- Ttk (Ttk protein kinase)
- Ube2c (ubiquitin-conjugating enzyme E2C)
- Uhrf1 (ubiquitin-like, containing PHD and RING finger domains, 1)
- Zwilch (zwilch kinetochore protein)
